Organism: Homo sapiens
Source: miEAA, GO Annotations indirect mature

microRNAs (338):
hsa-let-7b-5p hsa-let-7d-5p hsa-let-7f-5p hsa-miR-1-3p hsa-miR-101-3p hsa-miR-103b hsa-miR-106b-5p hsa-miR-1178-3p hsa-miR-1200 hsa-miR-122-5p hsa-miR-1226-5p hsa-miR-124-3p hsa-miR-1247-3p hsa-miR-1249-5p hsa-miR-1267 hsa-miR-1277-5p hsa-miR-1281 hsa-miR-1285-3p hsa-miR-1287-5p hsa-miR-129-5p hsa-miR-1293 hsa-miR-1304-3p hsa-miR-1304-5p hsa-miR-1305 hsa-miR-1306-5p
hsa-miR-130b-5p hsa-miR-132-3p hsa-miR-1323 hsa-miR-1343-3p hsa-miR-140-3p hsa-miR-142-3p hsa-miR-143-3p hsa-miR-143-5p hsa-miR-149-5p hsa-miR-150-5p hsa-miR-155-5p hsa-miR-15a-5p hsa-miR-15b-5p hsa-miR-16-5p hsa-miR-182-3p hsa-miR-1827 hsa-miR-186-5p hsa-miR-18b-5p hsa-miR-1908-5p hsa-miR-190a-3p hsa-miR-191-5p hsa-miR-1910-3p hsa-miR-195-5p hsa-miR-1972 hsa-miR-203a-5p
hsa-miR-204-3p hsa-miR-20a-3p hsa-miR-2110 hsa-miR-2114-3p hsa-miR-2116-5p hsa-miR-219b-3p hsa-miR-22-5p hsa-miR-221-3p hsa-miR-2355-5p hsa-miR-23a-5p hsa-miR-23b-5p hsa-miR-2467-3p hsa-miR-25-5p hsa-miR-2861 hsa-miR-296-5p hsa-miR-29b-3p hsa-miR-302f hsa-miR-30a-5p hsa-miR-30c-1-3p hsa-miR-30c-2-3p hsa-miR-30c-5p hsa-miR-31-5p hsa-miR-3121-5p hsa-miR-3126-5p hsa-miR-3135b
hsa-miR-3141 hsa-miR-3146 hsa-miR-3150a-3p hsa-miR-3153 hsa-miR-3155a hsa-miR-3155b hsa-miR-3163 hsa-miR-3187-5p hsa-miR-3192-5p hsa-miR-3194-3p hsa-miR-3194-5p hsa-miR-323a-5p hsa-miR-329-3p hsa-miR-335-3p hsa-miR-335-5p hsa-miR-33a-3p hsa-miR-340-3p hsa-miR-34a-5p hsa-miR-34c-3p hsa-miR-3613-3p hsa-miR-362-3p hsa-miR-3622a-3p hsa-miR-3622b-3p hsa-miR-3622b-5p hsa-miR-3652
hsa-miR-3662 hsa-miR-3664-5p hsa-miR-3665 hsa-miR-367-5p hsa-miR-3672 hsa-miR-3675-3p hsa-miR-3692-3p hsa-miR-3692-5p hsa-miR-370-3p hsa-miR-371b-5p hsa-miR-373-5p hsa-miR-378j hsa-miR-383-5p hsa-miR-3913-3p hsa-miR-3929 hsa-miR-3934-3p hsa-miR-3941 hsa-miR-3960 hsa-miR-410-3p hsa-miR-423-3p hsa-miR-424-5p hsa-miR-4258 hsa-miR-4260 hsa-miR-4271 hsa-miR-4273
hsa-miR-4284 hsa-miR-4308 hsa-miR-4324 hsa-miR-4423-5p hsa-miR-4430 hsa-miR-4434 hsa-miR-4445-5p hsa-miR-4446-3p hsa-miR-4467 hsa-miR-4468 hsa-miR-4478 hsa-miR-4483 hsa-miR-4485-5p hsa-miR-4505 hsa-miR-450a-2-3p hsa-miR-4510 hsa-miR-4516 hsa-miR-4524a-3p hsa-miR-4531 hsa-miR-4533 hsa-miR-4537 hsa-miR-4639-3p hsa-miR-4646-5p hsa-miR-4650-5p hsa-miR-4651
hsa-miR-4668-5p hsa-miR-4671-5p hsa-miR-4677-5p hsa-miR-4684-5p hsa-miR-4687-5p hsa-miR-4690-3p hsa-miR-4705 hsa-miR-4708-5p hsa-miR-4713-5p hsa-miR-4725-3p hsa-miR-4729 hsa-miR-4731-5p hsa-miR-4732-3p hsa-miR-4734 hsa-miR-4747-5p hsa-miR-4753-3p hsa-miR-4768-5p hsa-miR-4770 hsa-miR-4772-5p hsa-miR-4775 hsa-miR-4779 hsa-miR-4787-5p hsa-miR-4789-3p hsa-miR-4789-5p hsa-miR-4797-5p
hsa-miR-4802-5p hsa-miR-484 hsa-miR-489-3p hsa-miR-491-3p hsa-miR-497-5p hsa-miR-498-5p hsa-miR-5002-5p hsa-miR-5003-3p hsa-miR-5007-5p hsa-miR-501-5p hsa-miR-5011-5p hsa-miR-504-3p hsa-miR-514a-3p hsa-miR-514b-3p hsa-miR-5189-5p hsa-miR-5196-5p hsa-miR-544a hsa-miR-544b hsa-miR-548a-3p hsa-miR-548aa hsa-miR-548an hsa-miR-548ap-3p hsa-miR-548ar-3p hsa-miR-548as-3p hsa-miR-548at-3p
hsa-miR-548ay-3p hsa-miR-548az-3p hsa-miR-548c-3p hsa-miR-548e-3p hsa-miR-548e-5p hsa-miR-548f-3p hsa-miR-548o-3p hsa-miR-548t-3p hsa-miR-5572 hsa-miR-558 hsa-miR-5582-3p hsa-miR-5589-5p hsa-miR-568 hsa-miR-5681b hsa-miR-5685 hsa-miR-5691 hsa-miR-5693 hsa-miR-5696 hsa-miR-5698 hsa-miR-5701 hsa-miR-5703 hsa-miR-576-5p hsa-miR-5787 hsa-miR-579-3p hsa-miR-582-5p
hsa-miR-584-3p hsa-miR-590-3p hsa-miR-593-3p hsa-miR-603 hsa-miR-605-3p hsa-miR-6077 hsa-miR-608 hsa-miR-6088 hsa-miR-612 hsa-miR-6127 hsa-miR-6129 hsa-miR-6130 hsa-miR-6133 hsa-miR-615-3p hsa-miR-616-5p hsa-miR-629-3p hsa-miR-6499-3p hsa-miR-6501-5p hsa-miR-6511a-5p hsa-miR-6515-5p hsa-miR-655-5p hsa-miR-658 hsa-miR-660-3p hsa-miR-661 hsa-miR-663a
hsa-miR-664b-3p hsa-miR-6719-3p hsa-miR-6728-3p hsa-miR-6729-3p hsa-miR-6731-5p hsa-miR-6733-5p hsa-miR-6734-5p hsa-miR-6739-3p hsa-miR-6739-5p hsa-miR-6742-3p hsa-miR-6752-5p hsa-miR-6762-3p hsa-miR-6763-5p hsa-miR-6770-5p hsa-miR-6771-3p hsa-miR-6778-3p hsa-miR-6779-3p hsa-miR-6780b-5p hsa-miR-6783-3p hsa-miR-6787-5p hsa-miR-6788-5p hsa-miR-6791-3p hsa-miR-6794-3p hsa-miR-6797-5p hsa-miR-6802-5p
hsa-miR-6804-3p hsa-miR-6805-3p hsa-miR-6805-5p hsa-miR-6809-3p hsa-miR-6810-5p hsa-miR-6815-5p hsa-miR-6817-3p hsa-miR-6818-3p hsa-miR-6823-3p hsa-miR-6827-3p hsa-miR-6827-5p hsa-miR-6828-3p hsa-miR-6828-5p hsa-miR-6829-3p hsa-miR-6829-5p hsa-miR-6833-3p hsa-miR-6834-5p hsa-miR-6838-5p hsa-miR-6839-5p hsa-miR-6842-5p hsa-miR-6843-3p hsa-miR-6847-5p hsa-miR-6848-3p hsa-miR-6852-5p hsa-miR-6857-5p
hsa-miR-6860 hsa-miR-6864-3p hsa-miR-6865-5p hsa-miR-6867-3p hsa-miR-6871-5p hsa-miR-6873-3p hsa-miR-6875-3p hsa-miR-6875-5p hsa-miR-6878-5p hsa-miR-6880-5p hsa-miR-6884-3p hsa-miR-6890-3p hsa-miR-6893-3p hsa-miR-6895-3p hsa-miR-7106-3p hsa-miR-7108-3p hsa-miR-7110-3p hsa-miR-7110-5p hsa-miR-7156-5p hsa-miR-744-3p hsa-miR-744-5p hsa-miR-766-5p hsa-miR-767-3p hsa-miR-8055 hsa-miR-8072
hsa-miR-8080 hsa-miR-8085 hsa-miR-8485 hsa-miR-874-5p hsa-miR-9-5p hsa-miR-922 hsa-miR-92b-3p hsa-miR-93-3p hsa-miR-93-5p hsa-miR-939-3p hsa-miR-942-5p hsa-miR-95-5p hsa-miR-9500

microRNA set: cell projection assembly (GO:0030031)
